Organism: Homo sapiens
Source: DisGeNET, all sources
Class: Congenital Abnormality

Score 0.3 or more (16):
TWIST1, ERF, SMAD6, ALX4, FGFR2, BBS9, IFT122, NELL1, BMP2, EFNB1, EZH2, FGFR1, TCF12, ZIC1, WDR35, FREM1

Score 0.1 to 0.3 (17):
GLI3, ARCN1, CNTN1, DPH1, FBN1, FBN2, HSD17B4, IDS, KRAS, NFIX, PEX19, OFD1, IFT140, TRAIP, KPTN, TBC1D7, KIF15

Score below 0.1, mostly text-mined (10):
ALPP, ATHS, MSX2, SLPI, AXIN2, CCL27, ATRNL1, PDLIM3, NAT10, ASRGL1

Disease: Scaphycephaly
UMLS: C0265534
